extracellular matrix (II) (M2.1)
Homo sapiens, Blood transcription modules (Li and others, 2014)

Genes (45):
CTSG LILRB2 SPARC MMP2 TNFAIP2 VCAN NID1 PLA2G7 OLFM4 FBN1 COL1A2 COL4A2 ANGPTL2 COL5A2 CD40LG CRISP3 SMPDL3A ORM1 ACHE COL1A1 CHIT1 LOX NID2 TGFBI THBS2
CXCL1 TFF3 CTSH COL3A1 AEBP1 MPO CEACAM8 COL5A1 TNFSF13 POSTN GRN HTRA1 ENTPD1 LAMA4 ARG1 CST3 COL6A2 LRG1 RETN FGL2
